FRMD6 (Homo sapiens): relations recorded in MSigDB transcription factor motif sets

FRMD6 has its expression controlled by FOXF2; FOXO4; HNF1A; HOXA9; LEF1; MAZ; MEIS1; MYOD1; POU3F2; SP1; STAT5A; STAT5B; TAL1; TCF4.